Organism: Homo sapiens
Source: Enrichr library GO Biological Process 2026
Set type: genes annotated to a Gene Ontology biological process
Resource: http://www.geneontology.org/

Genes (15):
- CHGA (chromogranin A)
- CLNK (cytokine dependent hematopoietic cell linker)
- FCER1A (Fc epsilon receptor Ia)
- GNAI1 (G protein subunit alpha i1)
- GNAQ (G protein subunit alpha q)
- GPR15LG (G protein-coupled receptor 15 ligand)
- GRP (gastrin releasing peptide)
- KIT (KIT proto-oncogene, receptor tyrosine kinase)
- MILR1 (mast cell immunoglobulin like receptor 1)
- MRGPRX2 (MAS related GPR family member X2)
- NR4A3 (nuclear receptor subfamily 4 group A member 3)
- PIK3CD (phosphatidylinositol-4,5-bisphosphate 3-kinase catalytic subunit delta)
- PIK3CG (phosphatidylinositol-4,5-bisphosphate 3-kinase catalytic subunit gamma)
- RAB44 (RAB44, member RAS oncogene family)
- S100A13 (S100 calcium binding protein A13)

Gene set: Mast Cell Activation Involved in Immune Response (GO:0002279)
